TRAIL receptor 2 (TRAIL-R2)
Therapeutic Target Database, clinical trial target

Gene: TNFRSF10B
Synonyms: ZTNFR9; UNQ160/PRO186; Tumor necrosis factor receptor superfamily member 10B; TRICK2; TRAILR2; TNF-related apoptosis-inducing ligand receptor 2; KILLER; Death receptor 5; DR5; CD262
Class: Cytokine receptor
Function: The adapter molecule FADD recruits caspase-8 to the activated receptor. The resulting death-inducing signaling complex (DISC) performs caspase-8 proteolytic activation which initiates the subsequent cascade of caspases (aspartate-specific cysteine proteases) mediating apoptosis. Promotes the activation of NF-kappa-B. Essential for ER stress-induced apoptosis. Receptor for the cytotoxic ligand TNFSF10/TRAIL.

Drugs by highest clinical status
Phase 2: Lexatumumab; Conatumumab (agonist)
Phase 1/2: Anti-DR5 cells (car-t-cell-therapy)
Phase 1: IGM-8444; INBRX-109; BI 905711; DS-8273; GEN1029
Discontinued in Phase 1/2: RhApo2L/TRAIL (agonist)
Discontinued in Phase 1: LBY-135; HGS-TR2J
Investigative: AD5-10; DR-5/DR-4 cross reactive mabs
